Relations of Homo sapiens MKNK2 in curated interaction databases, through Pathway Commons

MKNK2 interacts with ADCK1 (IntAct/BioGRID) [PMID 26496610]; BAG6 (IntAct/BioGRID) [PMID 26496610, 32814053]; BHLHE41 (IntAct/BioGRID) [PMID 26496610]; BMPR1B (BIND) [PMID 15761153]; CD99L2 (IntAct/BioGRID) [PMID 26496610]; CELF1 (IntAct/BioGRID) [PMID 26496610]; CSTF2 (IntAct/BioGRID) [PMID 26496610]; CUL2 (BioGRID) [PMID 16856496]; CUL4B (BioGRID) [PMID 30945288]; EIF4E (HPRD) [PMID 9155017]; EIF4G1 (BioGRID) [PMID 12897141]; ELAVL1 (BioGRID) [PMID 19322201]; ESR1 (HPRD) [PMID 11013076]; ESR2 (BioGRID/HPRD) [PMID 11013076]; EXOC3 (IntAct/BioGRID) [PMID 26496610]; GAPDH (BioGRID) [PMID 35271311]; GSK3A (IntAct/BioGRID) [PMID 32707033]; GSK3B (IntAct/BioGRID) [PMID 32707033]; HAUS7 (IntAct/BioGRID) [PMID 26496610]; KHSRP (IntAct/BioGRID) [PMID 26496610]; KLF11 (IntAct) [PMID 32814053]; LRRK2 (IntAct) [PMID 24947832]; MAPK1 (IntAct/BioGRID/HPRD) [PMID 9155017, 10922375, 12897141, 32707033, 33961781]; MAPK14 (IntAct/BioGRID/HPRD) [PMID 10922375, 12897141, 20936779, 23602568, 25241761, 26186194 and 3 more]; MAPK3 (IntAct/BioGRID) [PMID 32707033].
MKNK2 interacts with MAPK8 (IntAct/BioGRID) [PMID 21988832]; MESD (IntAct/BioGRID) [PMID 32296183]; MIF (IntAct/BioGRID) [PMID 26496610]; MKNK1 (IntAct/BioGRID) [PMID 32707033]; MRRF (IntAct/BioGRID) [PMID 26496610]; NOLC1 (IntAct/BioGRID) [PMID 26496610]; NUDT21 (IntAct/BioGRID) [PMID 26496610]; PLXNA3 (IntAct/BioGRID) [PMID 26496610]; PSMA1 (IntAct/BioGRID) [PMID 32296183]; RAB11FIP2 (IntAct/BioGRID) [PMID 26496610]; RBM26 (IntAct/BioGRID) [PMID 26496610]; RBM4 (IntAct/BioGRID) [PMID 26496610]; RBX1 (BioGRID) [PMID 16856496]; RICTOR (IntAct/BioGRID) [PMID 26496610]; RIGI (BioGRID) [PMID 32513696]; RPL7A (IntAct/BioGRID) [PMID 20936779]; RPTOR (IntAct/BioGRID) [PMID 32707033]; SRPK1 (IntAct) [PMID 23602568]; SYMPK (IntAct/BioGRID) [PMID 26496610]; TGFBR1 (BIND) [PMID 15761153]; TICAM1 (IntAct/BioGRID) [PMID 26496610]; TRAP1 (IntAct/BioGRID) [PMID 26496610]; TRIM25 (BioGRID) [PMID 29117863]; TUT7 (IntAct/BioGRID) [PMID 26496610]; TXNDC5 (IntAct/BioGRID) [PMID 32707033].
MKNK2 interacts with USP15 (IntAct/BioGRID) [PMID 26496610]; VBP1 (BioGRID) [PMID 16856496]; VCL (IntAct/BioGRID) [PMID 26496610]; VHL (BioGRID) [PMID 16856496]; WDR46 (IntAct/BioGRID) [PMID 26496610]; WWP2 (IntAct/BioGRID) [PMID 26496610]; ZMYM1 (IntAct/BioGRID) [PMID 26496610].